Relations of Homo sapiens RNF113A in MSigDB transcription factor motif sets, through Pathway Commons

RNF113A has its expression controlled by HAND1; MECOM.